Organism: Schizosaccharomyces pombe
Source: PomBase single-locus phenotype annotations (part 2 of 2)

Genes whose perturbation gives this phenotype, continued:
- png2: png2delta (deletion, cell growth assay) PMID:37787768
- pnk1: pnk1delta (deletion, cell growth assay) PMID:37787768
- pof13 (F-box protein Pof13): pof13delta (deletion, cell growth assay) PMID:37787768
- poz1: poz1delta (deletion, cell growth assay) PMID:37787768
- ppi1: ppi1delta (deletion, cell growth assay) PMID:37787768
- ppk11: ppk11delta (deletion, cell growth assay) PMID:37787768
- ppk15: ppk15delta (deletion, cell growth assay) PMID:37787768
- ppk16: ppk16delta (deletion, cell growth assay) PMID:37787768
- ppk24: ppk24delta (deletion, cell growth assay) PMID:37787768
- ppk31: ppk31delta (deletion, cell growth assay) PMID:37787768
- ppk38: ppk38delta (deletion, cell growth assay) PMID:37787768
- ppm1: ppm1delta (deletion, cell growth assay) PMID:37787768
- pro1: pro1delta (deletion, cell growth assay) PMID:37787768
- prp17: prp17delta (deletion, cell growth assay) PMID:37787768
- psi1: psi1delta (deletion, cell growth assay) PMID:37787768
- psk1: psk1delta (deletion, cell growth assay) PMID:37787768
- psl1: psl1delta (deletion, cell growth assay) PMID:37787768
- psy2: psy2delta (deletion, cell growth assay) PMID:37787768
- ptf1: ptf1delta (deletion, cell growth assay) PMID:37787768
- ptl3: ptl3delta (deletion, cell growth assay) PMID:37787768
- ptp4: ptp4delta (deletion, cell growth assay) PMID:37787768
- pub2: pub2delta (deletion, cell growth assay) PMID:37787768
- puf5: puf5delta (deletion, cell growth assay) PMID:37787768
- pus4: pus4delta (deletion, cell growth assay) PMID:37787768
- pwi1: pwi1delta (deletion, cell growth assay) PMID:37787768
- pxl1: pxl1delta (deletion, cell growth assay) PMID:37787768
- qtr1: qtr1delta (deletion, cell growth assay) PMID:37787768
- rad2: rad2delta (deletion, cell growth assay) PMID:37787768
- rad50: rad50delta (deletion, cell growth assay) PMID:37787768
- rad54: rad54delta (deletion, cell growth assay) PMID:37787768
- raf2: raf2delta (deletion, cell growth assay) PMID:37787768
- rbd2: rbd2delta (deletion, cell growth assay) PMID:37787768
- rcr1: rcr1delta (deletion, cell growth assay) PMID:37787768
- rdl2: rdl2delta (deletion, cell growth assay) PMID:37787768
- reb1: reb1delta (deletion, cell growth assay) PMID:37787768
- red1: red1delta (deletion, cell growth assay) PMID:37787768
- rex3 (exonuclease Rex3): rex3delta (deletion, cell growth assay) PMID:37787768
- rfp1 (SUMO-targeted ubiquitin-protein ligase subunit Rfp1): rfp1delta (deletion, cell growth assay) PMID:37787768
- rga2: rga2delta (deletion, cell growth assay) PMID:37787768
- rhn1: rhn1delta (deletion, cell growth assay) PMID:37787768
- rho4: rho4delta (deletion, cell growth assay) PMID:37787768
- rhp14: rhp14delta (deletion, cell growth assay) PMID:37787768
- rhs1: rhs1delta (deletion, cell growth assay) PMID:37787768
- rik1: rik1delta (deletion, cell growth assay) PMID:37787768
- rit1: rit1delta (deletion, cell growth assay) PMID:37787768
- rkr1: rkr1delta (deletion, cell growth assay) PMID:37787768
- rng9: rng9delta (deletion, cell growth assay) PMID:37787768
- rnh202: rnh202delta (deletion, cell growth assay) PMID:37787768
- rod1: rod1delta (deletion, cell growth assay) PMID:37787768
- rpl1002 (60S ribosomal protein L10): rpl1002delta (deletion, cell growth assay) PMID:37787768
- rpl1201: rpl1201delta (deletion, cell growth assay) PMID:37787768
- rpl2301: rpl2301delta (deletion, cell growth assay) PMID:37787768
- rpl2702: rpl2702delta (deletion, cell growth assay) PMID:37787768
- rpl2801: rpl2801delta (deletion, cell growth assay) PMID:37787768
- rpl2802 (60S ribosomal protein uL15): rpl2802delta (deletion, cell growth assay) PMID:37787768
- rpl3702: rpl3702delta (deletion, cell growth assay) PMID:37787768
- rpl3802: rpl3802delta (deletion, cell growth assay) PMID:37787768
- rpl39: rpl39delta (deletion, cell growth assay) PMID:37787768
- rpl4301: rpl4301delta (deletion, cell growth assay) PMID:37787768
- rpl4302: rpl4302delta (deletion, cell growth assay) PMID:37787768
- rpl901: rpl901delta (deletion, cell growth assay) PMID:37787768
- rpn10: rpn10delta (deletion, cell growth assay) PMID:37787768
- rpn502: rpn502delta (deletion, cell growth assay) PMID:37787768
- rpp103: rpp103delta (deletion, cell growth assay) PMID:37787768
- rpp203: rpp203delta (deletion, cell growth assay) PMID:37787768
- rps1101: rps1101delta (deletion, cell growth assay) PMID:37787768
- rps1102: rps1102delta (deletion, cell growth assay) PMID:37787768
- rps1401: rps1401delta (deletion, cell growth assay) PMID:37787768
- rps1502: rps1502delta (deletion, cell growth assay) PMID:37787768
- rps1701: rps1701delta (deletion, cell growth assay) PMID:37787768
- rps2202: rps2202delta (deletion, cell growth assay) PMID:37787768
- rps2502: rps2502delta (deletion, cell growth assay) PMID:37787768
- rps3001: rps3001delta (deletion, cell growth assay) PMID:37787768
- rps403: rps403delta (deletion, cell growth assay) PMID:37787768
- rps502: rps502delta (deletion, cell growth assay) PMID:37787768
- rqt2: rqt2delta (deletion, cell growth assay) PMID:37787768
- rqt3: rqt3delta (deletion, cell growth assay) PMID:37787768
- rsc4: rsc4delta (deletion, cell growth assay) PMID:37787768
- rtf2: rtf2delta (deletion, cell growth assay) PMID:37787768
- saf1: saf1delta (deletion, cell growth assay) PMID:37787768
- scd2: scd2delta (deletion, cell growth assay) PMID:37787768
- scp1: scp1delta (deletion, cell growth assay) PMID:37787768
- scs2: scs2delta (deletion, cell growth assay) PMID:37787768
- sdh1: sdh1delta (deletion, cell growth assay) PMID:37787768
- sdh2: sdh2delta (deletion, cell growth assay) PMID:37787768
- sds23 (protein sds23): sds23delta (deletion, cell growth assay) PMID:37787768
- sec6102: ssh1delta (deletion, cell growth assay) PMID:37787768
- sec72: sec72delta (deletion, cell growth assay) PMID:37787768
- sei1 (seipin): sei1delta (deletion, cell growth assay) PMID:37787768
- sen1: sen1delta (deletion, cell growth assay) PMID:37787768
- sep1: sep1delta (deletion, cell growth assay) PMID:37787768
- set8: set8delta (deletion, cell growth assay) PMID:37787768
- shd1: shd1delta (deletion, cell growth assay) PMID:37787768
- shg1 (Set1C complex subunit Shg1): shg1delta (deletion, cell growth assay) PMID:37787768
- sin1: sin1delta (deletion, cell growth assay) PMID:37787768
- ski2 (Ski complex RNA helicase Ski2): ski2delta (deletion, cell growth assay) PMID:37787768
- sla1: sla1delta (deletion, cell growth assay) PMID:37787768
- slf1: slf1delta (deletion, cell growth assay) PMID:37787768
- slt1: slt1delta (deletion, cell growth assay) PMID:37787768
- slx1: slx1delta (deletion, cell growth assay) PMID:37787768
- slx9 (ribosome biogenesis protein): slx9delta (deletion, cell growth assay) PMID:37787768
- snd301: snd301delta (deletion, cell growth assay) PMID:37787768
- sod1: sod1delta (deletion, cell growth assay) PMID:37787768
- sol1: sol1delta (deletion, cell growth assay) PMID:37787768
- spc19: spc19delta (deletion, cell growth assay) PMID:37787768
- spc34: spc34delta (deletion, cell growth assay) PMID:37787768
- spf31: spf31delta (deletion, cell growth assay) PMID:37787768
- spn1: spn1delta (deletion, cell growth assay) PMID:37787768
- spn2: spn2delta (deletion, cell growth assay) PMID:37787768
- spn3: spn3delta (deletion, cell growth assay) PMID:37787768
- spn4: spn4delta (deletion, cell growth assay) PMID:37787768
- spo20: spo20delta (deletion, cell growth assay) PMID:37787768
- SPOM_SPAC1039.06: SPAC1039.06delta (deletion, cell growth assay) PMID:37787768
- SPOM_SPAC10F6.15: SPAC10F6.15delta (deletion, cell growth assay) PMID:37787768
- SPOM_SPAC11D3.01C (Con-6 family protein): SPAC11D3.01cdelta (deletion, cell growth assay) PMID:37787768
- SPOM_SPAC11D3.06: SPAC11D3.06delta (deletion, cell growth assay) PMID:37787768
- SPOM_SPAC11H11.03C: SPAC11H11.03cdelta (deletion, cell growth assay) PMID:37787768
- SPOM_SPAC12B10.01C: hul6delta (deletion, cell growth assay) PMID:37787768
- SPOM_SPAC144.17C: SPAC144.17cdelta (deletion, cell growth assay) PMID:37787768
- SPOM_SPAC14C4.07: SPAC14C4.07delta (deletion, cell growth assay) PMID:37787768
- SPOM_SPAC1687.14C: SPAC1687.14cdelta (deletion, cell growth assay) PMID:37787768
- SPOM_SPAC1687.17C: SPAC1687.17cdelta (deletion, cell growth assay) PMID:37787768
- SPOM_SPAC1786.04: SPAC1786.04delta (deletion, cell growth assay) PMID:37787768
- SPOM_SPAC17A2.07C: SPAC17A2.07cdelta (deletion, cell growth assay) PMID:37787768
- SPOM_SPAC1805.14: SPAC1805.14delta (deletion, cell growth assay) PMID:37787768
- SPOM_SPAC186.02C: SPAC186.02cdelta (deletion, cell growth assay) PMID:37787768
- SPOM_SPAC1952.06C: SPAC1952.06cdelta (deletion, cell growth assay) PMID:37787768
- SPOM_SPAC19B12.07C: SPAC19B12.07cdelta (deletion, cell growth assay) PMID:37787768
- SPOM_SPAC1B1.02C: SPAC1B1.02cdelta (deletion, cell growth assay) PMID:37787768
- SPOM_SPAC1B3.02C (Elf1 family transcription elongation factor): SPAC1B3.02cdelta (deletion, cell growth assay) PMID:37787768
- SPOM_SPAC1B3.08: SPAC1B3.08delta (deletion, cell growth assay) PMID:37787768
- SPOM_SPAC1F7.11C: SPAC1F7.11cdelta (deletion, cell growth assay) PMID:37787768
- SPOM_SPAC20G8.02: SPAC20G8.02delta (deletion, cell growth assay) PMID:37787768
- SPOM_SPAC222.13C: SPAC222.13cdelta (deletion, cell growth assay) PMID:37787768
- SPOM_SPAC222.17: SPAC222.17delta (deletion, cell growth assay) PMID:37787768
- SPOM_SPAC22H10.08: SPAC22H10.08delta (deletion, cell growth assay) PMID:37787768
- SPOM_SPAC23C11.07 (uncharacterized protein): SPAC23C11.07delta (deletion, cell growth assay) PMID:37787768
- SPOM_SPAC23C4.04C: SPAC23C4.04cdelta (deletion, cell growth assay) PMID:37787768
- SPOM_SPAC23G3.05C (RGS domain-containing family protein): rax1delta (deletion, cell growth assay) PMID:37787768
- SPOM_SPAC29E6.07: SPAC29E6.07delta (deletion, cell growth assay) PMID:37787768
- SPOM_SPAC2C4.08: SPAC2C4.08delta (deletion, cell growth assay) PMID:37787768
- SPOM_SPAC2C4.09: SPAC2C4.09delta (deletion, cell growth assay) PMID:37787768
- SPOM_SPAC323.04: SPAC323.04delta (deletion, cell growth assay) PMID:37787768
- SPOM_SPAC4F10.16C: SPAC4F10.16cdelta (deletion, cell growth assay) PMID:37787768
- SPOM_SPAC513.07: SPAC513.07delta (deletion, cell growth assay) PMID:37787768
- SPOM_SPAC521.03: SPAC521.03delta (deletion, cell growth assay) PMID:37787768
- SPOM_SPAC644.13C (Rab GTPase-binding protein): yip4delta (deletion, cell growth assay) PMID:37787768
- SPOM_SPAC652.01: SPAC652.01delta (deletion, cell growth assay) PMID:37787768
- SPOM_SPAC683.03: SPAC683.03delta (deletion, cell growth assay) PMID:37787768
- SPOM_SPAC688.03C: SPAC688.03cdelta (deletion, cell growth assay) PMID:37787768
- SPOM_SPAC6F6.04C: SPAC6F6.04cdelta (deletion, cell growth assay) PMID:37787768
- SPOM_SPAC6F6.13C: SPAC6F6.13cdelta (deletion, cell growth assay) PMID:37787768
- SPOM_SPAC7D4.08: SPAC7D4.08delta (deletion, cell growth assay) PMID:37787768
- SPOM_SPAC824.03C: SPAC824.03cdelta (deletion, cell growth assay) PMID:37787768
- SPOM_SPAC869.03C: SPAC869.03cdelta (deletion, cell growth assay) PMID:37787768
- SPOM_SPAC869.09: SPAC869.09delta (deletion, cell growth assay) PMID:37787768
- SPOM_SPAC9.02C: SPAC9.02cdelta (deletion, cell growth assay) PMID:37787768
- SPOM_SPAC9.06C: mta3delta (deletion, cell growth assay) PMID:37787768
- SPOM_SPAC9.07C: SPAC9.07cdelta (deletion, cell growth assay) PMID:37787768
- SPOM_SPAC9.08C (steroid reductase): SPAC9.08cdelta (deletion, cell growth assay) PMID:37787768
- SPOM_SPAC977.14C: SPAC977.14cdelta (deletion, cell growth assay) PMID:37787768
- SPOM_SPAC9G1.08C (phospholipase): phi1delta (deletion, cell growth assay) PMID:37787768
- SPOM_SPAP11E10.01: SPAP11E10.01delta (deletion, cell growth assay) PMID:37787768
- SPOM_SPAPB2B4.07: SPAPB2B4.07delta (deletion, cell growth assay) PMID:37787768
- SPOM_SPBC1347.09: SPBC1347.09delta (deletion, cell growth assay) PMID:37787768
- SPOM_SPBC14C8.11C: SPBC14C8.11cdelta (deletion, cell growth assay) PMID:37787768
- SPOM_SPBC15C4.06C: rnf181delta (deletion, cell growth assay) PMID:37787768
- SPOM_SPBC1604.04 (thiamine pyrophosphate transporter): SPBC1604.04delta (deletion, cell growth assay) PMID:37787768
- SPOM_SPBC1711.09C: SPBC1711.09cdelta (deletion, cell growth assay) PMID:37787768
- SPOM_SPBC1773.16C (transcription factor): SPBC1773.16cdelta (deletion, cell growth assay) PMID:37787768
- SPOM_SPBC1E8.02: SPBC1E8.02delta (deletion, cell growth assay) PMID:37787768
- SPOM_SPBC215.01: gyp4delta (deletion, cell growth assay) PMID:37787768
- SPOM_SPBC27B12.07: SPBC27B12.07delta (deletion, cell growth assay) PMID:37787768
- SPOM_SPBC2A9.02: SPBC2A9.02delta (deletion, cell growth assay) PMID:37787768
- SPOM_SPBC2G5.01: SPBC2G5.01delta (deletion, cell growth assay) PMID:37787768
- SPOM_SPBC30D10.14: SPBC30D10.14delta (deletion, cell growth assay) PMID:37787768
- SPOM_SPBC32F12.07C: SPBC32F12.07cdelta (deletion, cell growth assay) PMID:37787768
- SPOM_SPBC354.04: SPBC354.04delta (deletion, cell growth assay) PMID:37787768
- SPOM_SPBC3E7.07C: SPBC3E7.07cdelta (deletion, cell growth assay) PMID:37787768
- SPOM_SPBC405.02C: SPBC405.02cdelta (deletion, cell growth assay) PMID:37787768
- SPOM_SPBC557.02C: SPBC557.02cdelta (deletion, cell growth assay) PMID:37787768
- SPOM_SPBC577.11 (uncharacterized protein): SPBC577.11delta (deletion, cell growth assay) PMID:37787768
- SPOM_SPBC725.03: SPBC725.03delta (deletion, cell growth assay) PMID:37787768
- SPOM_SPBC776.06C: SPBC776.06cdelta (deletion, cell growth assay) PMID:37787768
- SPOM_SPBC83.19C: SPBC83.19cdelta (deletion, cell growth assay) PMID:37787768
- SPOM_SPBC8D2.18C: sah1delta (deletion, cell growth assay) PMID:37787768
- SPOM_SPBP19A11.02C: SPBP19A11.02cdelta (deletion, cell growth assay) PMID:37787768
- SPOM_SPBP8B7.26: SPBP8B7.26delta (deletion, cell growth assay) PMID:37787768
- SPOM_SPBPB10D8.04C (transporter): ssu1delta (deletion, cell growth assay) PMID:37787768
- SPOM_SPBPB7E8.01: SPBPB7E8.01delta (deletion, cell growth assay) PMID:37787768
- SPOM_SPBPB7E8.02: SPBPB7E8.02delta (deletion, cell growth assay) PMID:37787768
- SPOM_SPBPB8B6.05C: SPBPB8B6.05cdelta (deletion, cell growth assay) PMID:37787768
- SPOM_SPBPJ4664.02: SPBPJ4664.02delta (deletion, cell growth assay) PMID:37787768
- SPOM_SPCC1020.07 (pseudouridine-5'-phosphatase): SPCC1020.07delta (deletion, cell growth assay) PMID:37787768
- SPOM_SPCC1259.08: SPCC1259.08delta (deletion, cell growth assay) PMID:37787768
- SPOM_SPCC1442.11C: SPCC1442.11cdelta (deletion, cell growth assay) PMID:37787768
- SPOM_SPCC1672.09: SPCC1672.09delta (deletion, cell growth assay) PMID:37787768
- SPOM_SPCC16A11.03C: SPCC16A11.03cdelta (deletion, cell growth assay) PMID:37787768
- SPOM_SPCC18.20: SPCC18.20delta (deletion, cell growth assay) PMID:37787768
- SPOM_SPCC191.05C: SPCC191.05cdelta (deletion, cell growth assay) PMID:37787768
- SPOM_SPCC191.06: SPCC191.06delta (deletion, cell growth assay) PMID:37787768
- SPOM_SPCC191.10: SPCC191.10delta (deletion, cell growth assay) PMID:37787768
- SPOM_SPCC1919.04: SPCC1919.04delta (deletion, cell growth assay) PMID:37787768
- SPOM_SPCC24B10.18: SPCC24B10.18delta (deletion, cell growth assay) PMID:37787768
- SPOM_SPCC285.04: SPCC285.04delta (deletion, cell growth assay) PMID:37787768
- SPOM_SPCC297.06C (uncharacterized protein): SPCC297.06cdelta (deletion, cell growth assay) PMID:37787768
- SPOM_SPCC306.11: SPCC306.11delta (deletion, cell growth assay) PMID:37787768
- SPOM_SPCC320.05: sul3delta (deletion, cell growth assay) PMID:37787768
- SPOM_SPCC338.18: SPCC338.18delta (deletion, cell growth assay) PMID:37787768
- SPOM_SPCC4G3.03: SPCC4G3.03delta (deletion, cell growth assay) PMID:37787768
- SPOM_SPCC569.02C: SPCC569.02cdelta (deletion, cell growth assay) PMID:37787768
- SPOM_SPCC569.06: SPCC569.06delta (deletion, cell growth assay) PMID:37787768
- SPOM_SPCC594.02C (uncharacterized protein): SPCC594.02cdelta (deletion, cell growth assay) PMID:37787768
- SPOM_SPCC613.01: SPCC613.01delta (deletion, cell growth assay) PMID:37787768
- SPOM_SPCC622.15C: SPCC622.15cdelta (deletion, cell growth assay) PMID:37787768
- SPOM_SPCC663.15C: SPCC663.15cdelta (deletion, cell growth assay) PMID:37787768
- SPOM_SPCC70.04C: npr1delta (deletion, cell growth assay) PMID:37787768
- SPOM_SPCC794.15: SPCC794.15delta (deletion, cell growth assay) PMID:37787768
- SPOM_SPCC965.10: SPCC965.10delta (deletion, cell growth assay) PMID:37787768
- SPOM_SPCC965.14C: fcy1delta (deletion, cell growth assay) PMID:37787768
- SPOM_SPCPB16A4.06C: SPCPB16A4.06cdelta (deletion, cell growth assay) PMID:37787768
- SPOM_SPCPB1C11.03: SPCPB1C11.03delta (deletion, cell growth assay) PMID:37787768
- spt2: spt2delta (deletion, cell growth assay) PMID:37787768
- spt6 (transcription elongation factor Spt6): spt6delta (deletion, cell growth assay) PMID:37787768
- spx2: spx2delta (deletion, cell growth assay) PMID:37787768
- sre1 (transcription factor Sre1): sre1delta (deletion, cell growth assay) PMID:37787768
- srs2: srs2delta (deletion, cell growth assay) PMID:37787768
- ssa2: ssa2delta (deletion, cell growth assay) PMID:37787768
- ssl1: ssl1delta (deletion, cell growth assay) PMID:37787768
- ssp2: ssp2delta (deletion, cell growth assay) PMID:37787768
- sst1: sst1delta (deletion, cell growth assay) PMID:37787768
- stg1: stg1delta (deletion, cell growth assay) PMID:37787768
- stm1: stm1delta (deletion, cell growth assay) PMID:37787768
- sur2 (sphingosine hydroxylase/sphingolipid delta-4 desaturase Sur2): sur2delta (deletion, cell growth assay) PMID:37787768
- svf1: svf1delta (deletion, cell growth assay) PMID:37787768
- swd22: swd22delta (deletion, cell growth assay) PMID:37787768
- swi3: swi3delta (deletion, cell growth assay) PMID:37787768
- swi5: swi5delta (deletion, cell growth assay) PMID:37787768
- swi6: swi6delta (deletion, cell growth assay) PMID:37787768
- syt22: syt22delta (deletion, cell growth assay) PMID:37787768
- tam5: tam5delta (deletion, cell growth assay) PMID:37787768
- tas3: tas3delta (deletion, cell growth assay) PMID:37787768
- tcb1: tcb1delta (deletion, cell growth assay) PMID:37787768
- tcb3: tcb3delta (deletion, cell growth assay) PMID:37787768
- tea1: tea1delta (deletion, cell growth assay) PMID:37787768
- tea2: tea2delta (deletion, cell growth assay) PMID:37787768
- tfs1: tfs1delta (deletion, cell growth assay) PMID:37787768
- thc1: thc1delta (deletion, cell growth assay) PMID:37787768
- thi9 (plasma membrane thiamine/proton high affinity transmembrane transporter Thi9): thi9delta (deletion, cell growth assay) PMID:37787768
- tho3 (THO complex subunit Tho3): tho3delta (deletion, cell growth assay) PMID:37787768
- thp1: thp1delta (deletion, cell growth assay) PMID:37787768
- tif213: tif213delta (deletion, cell growth assay) PMID:37787768
- tif452: tif452delta (deletion, cell growth assay) PMID:37787768
- tim13: tim13delta (deletion, cell growth assay) PMID:37787768
- tip1: tip1delta (deletion, cell growth assay) PMID:37787768
- tit1: tit1delta (deletion, cell growth assay) PMID:37787768
- tlc4: tlc4delta (deletion, cell growth assay) PMID:37787768
- tps3: tps3delta (deletion, cell growth assay) PMID:37787768
- trk1: trk1delta (deletion, cell growth assay) PMID:37787768
- trm401: trm401delta (deletion, cell growth assay) PMID:37787768
- trm402: trm402delta (deletion, cell growth assay) PMID:37787768
- trm61: trm61delta (deletion, cell growth assay) PMID:37787768
- trm9: trm9delta (deletion, cell growth assay) PMID:37787768
- trt1: trt1delta (deletion, cell growth assay) PMID:37787768
- tsr401: tsr401delta (deletion, cell growth assay) PMID:37787768
- tum1: tum1delta (deletion, cell growth assay) PMID:37787768
- tvp23: tvp23delta (deletion, cell growth assay) PMID:37787768
- txc1: txc1delta (deletion, cell growth assay) PMID:37787768
- ubc6: ubc6delta (deletion, cell growth assay) PMID:37787768
- ubi1: ubi1delta (deletion, cell growth assay) PMID:37787768
- ubr11: ubr11delta (deletion, cell growth assay) PMID:37787768
- ubx2: ubx2delta (deletion, cell growth assay) PMID:37787768
- ubx4: ubx4delta (deletion, cell growth assay) PMID:37787768
- ufd2: ufd2delta (deletion, cell growth assay) PMID:37787768
- upf1: upf1delta (deletion, cell growth assay) PMID:37787768
- upf2: upf2delta (deletion, cell growth assay) PMID:37787768
- upf3: upf3delta (deletion, cell growth assay) PMID:37787768
- ups2: ups2delta (deletion, cell growth assay) PMID:37787768
- urg1: urg1delta (deletion, cell growth assay) PMID:37787768
- urm1 (ubiquitin-like protein modifier Urm1): urm1delta (deletion, cell growth assay) PMID:37787768
- usp102: usp102delta (deletion, cell growth assay) PMID:37787768
- utr4: utr4delta (deletion, cell growth assay) PMID:37787768
- vac7: vac7delta (deletion, cell growth assay) PMID:37787768
- vps1301: vps1301delta (deletion, cell growth assay) PMID:37787768
- vrp1: vrp1delta (deletion, cell growth assay) PMID:37787768
- vta1: vta1delta (deletion, cell growth assay) PMID:37787768
- whi5: whi5delta (deletion, cell growth assay) PMID:37787768
- wis4: wis4delta (deletion, cell growth assay) PMID:37787768
- wss1: wss1delta (deletion, cell growth assay) PMID:37787768
- wtf20: wtf20delta (deletion, cell growth assay) PMID:37787768
- xdj1: xdj1delta (deletion, cell growth assay) PMID:37787768
- yap18: yap18delta (deletion, cell growth assay) PMID:37787768
- yip12: yip12delta (deletion, cell growth assay) PMID:37787768
- yip5: yip5delta (deletion, cell growth assay) PMID:37787768
- ymc1: ymc1delta (deletion, cell growth assay) PMID:37787768
- yos9: yos9delta (deletion, cell growth assay) PMID:37787768
- ysp2: ysp2delta (deletion, cell growth assay) PMID:37787768
- zhf1: zhf1delta (deletion, cell growth assay) PMID:37787768
- zng1: zng1delta (deletion, cell growth assay) PMID:37787768

Phenotype: increased cell population growth on lysine and proline nitrogen source
A vegetative cell population phenotype in which cell growth is increased relative to normal in a medium containing lysine and proline as the nitrogen sources.
Identifier: FYPO:0009094
Synonyms: increased vegetative cell growth on lysine and proline nitrogen source
Parent terms: is a increased vegetative cell population growth
